# ectodermal dysplasia 10A

Organism: Rattus norvegicus
Source: Alliance of Genome Resources disease annotations
Evidence codes: IEA electronic annotation

A hypohidrotic ectodermal dysplasia that has material basis in heterozygous mutation in the EDAR gene on chromosome 2q13.

Associated genes (1):
- Edar (ectodysplasin-A receptor): implicated via orthology, IEA based on EDAR (Hsa)

Identifier: DOID:0111663
Synonyms: anhidrotic ectodermal dysplasia 3; autosomal dominant ectodermal dysplasia-10A; autosomal dominant ectodermal dysplasia 10A, hypohidrotic/hair/tooth type; AUTOSOMAL DOMINANT HYPOHIDROTIC ECTODERMAL DYSPLASIA; AUTOSOMAL DOMINANT HYPOHIDROTIC ECTODERMAL DYSPLASIA SYNDROME; ECTD10A
Parent terms: is a autosomal dominant disease; is a hypohidrotic ectodermal dysplasia
